Transcription factor: NEUROD4 (neuronal differentiation 4)
Species: Homo sapiens
Database: ChEA3 tissue library, breast
Content: genes co-expressed with the factor in samples of this tissue

Co-expressed genes (300):
ESR2, OR7E11P, ATP6V1G1P2, PLAC1, GH1, EZHIP, UBE2QL1, STS, SYBU, RHOXF1P3, SSTR2, YWHAEP1, HMGN1P34, OR6T1, USP17L12, CASTOR1, KLK4, RHOXF1P1, APOOP2, NEUROD2, RP11-1134I14.6, B3GALT5, CNTNAP2, RP11-395C17.1, AC007677.2,
CCNQP3, RP11-569A2.2, PPIAL4G, TMEM121B, EMSY, FAM222A, LDHAL6FP, CIMIP4, BX072566.1, YWHAQP9, AE000660.4, CDSN, RP11-643A5.1, SPATS2, CTTNBP2, KCNJ6, OR11N1P, PRRG3, ZNF729, UGT3A2, VN1R87P, IL17RB, ACTR3BP1, KLK3, PCDHA10,
RP11-848D3.4, FAM25A, KCNK6, CTD-2298J14.1, FOLH1, FGFR1, RTL9, PRSS56, ARSH, RP11-427G18.1, OTOF, CH17-124M20.1, YWHAEP4, RP11-235G24.2, KCNJ2, RP1-139G21.4, MTND3P13, VN1R40P, AC074338.5, RP11-955H22.4, HIGD1AP16, RP1-130H16.18, DYNLT3P1, AC073264.6, RHOXF1P2,
MRPL20P1, ZKSCAN8P2, RAB39B, CTC-559E9.13, RBBP7, KRTAP2-1, NDUFB4P3, HMGB3P12, HNRNPA1P57, CPLX2, AC093084.1, AC002075.4, POTED, CTD-2537I9.19, MRPS6P2, PAK1, RP11-22B23.2, IFT81, GARS1P1, RP11-761B3.1, RP11-447E20.1, TXNDC8, RBM47, ST13P14, RP1-125I3.4,
HMGB3P30, ATP6AP1, FREM2, RP11-299A16.1, KCNQ3, VMO1, RP11-407N17.2, RP11-814E24.1, PIPSL, PPP2R2C, NUDT19P3, IFNL4P1, RPL19P14, RAB31, RAB6D, OR7E25P, RP11-37J13.1, CECR2, MEI4, RELL2, CCT6B, STK39, PEG3, TMEM164, GMFB,
RAB6C-AS1, SCD5, PARP11, CCL11, ASRGL1, RP11-58A11.2, RP11-533K11.1, CTB-161M19.2, MROH7, RPL5P26, PIK3R3, BORCS8, RP1-274L7.4, RP11-481N16.1, HHLA2, BDP1P, FAM110B, EFCC1, CCDC13, CSMD1, CEACAMP10, AC079753.4, NBPF3, OR6M1, RP11-388M20.7,
AC008565.1, PCDHB1, HMGN2P18, AC000041.10, BEX1, ZNF209P, ZNF585B, GABRB3, EOLA1, MYLK3, B4GALT4, ANO5, ATP6V1G1P6, PRR13P7, AC096664.2, CELF4, HAUS1P2, PDE10A, OR8B5P, PATE3, HERC2P4, SHISA9, SPPL2A, EPB41L4A, RP11-234B24.5,
AC109486.1, MINAR2, PHB1P15, CDC27P3, SCLY, RP11-416K24.1, ELF1, STMND1, WFS1, MECOM, C4orf36, RP11-506K19.1, SEPTIN3, PSG2, HERC2P5, PIGG, RP11-104H15.12, RGS7, CDKL5, HERC2P8, DNAJC12, STK3, NDP, RPL7P29, PRR13P1,
TTLL5, PCDH9, SPATA46, RET, GABRR3, PKIB, SLC4A8, XKR7, NAPG, SCN1A, BCDIN3D, NPTXR, RP11-536C10.3, TMED3, ABCC9, ENOX1, HTN3, GNRHR2, LRTM3, KCNMB4, SFTPB, AC017081.1, AC017081.3, DISP2, USP8,
MAS1, LACTBL1, ADGRF2P, C9orf57, CACNA1D, KIR3DX1, TOGARAM2, ONECUT3, GOLGA6L2, SPMIP5, AKR1B1P4, OAZ2, CFAP92, ERCC4, SENP2, KLK15, RP11-719N22.1, AL136097.1, OR7E94P, SLC7A14, SCIN, RP11-113I24.1, SLC25A1P4, TIAL1, SERTAD4BP,
RIC8B, LARGE1, CRMP1, SOX5, C3orf52, PCDHA4, CSTPP1, OPHN1, AC073065.3, ARNT2, ETFBKMT, PAK3, GRIP1, PLAAT5, XXBAC-BPG118E17.10, GOLGA6D, MTND5P27, ZKSCAN3, GRAMD4P3, RP5-1000K24.2, CDCP2, ATP10B, DNAJC10, MTATP6P18, PPIP5K2,
TENM1, HNRNPA1P54, MLIP, LCLAT1, TRIM72, CTD-2369P2.10, ORC4, TCAF2, SLC6A5, HHLA1, RNF150, NEURL1B, RNFT2, STK33, RAB11FIP4, RBM20, TOX4, TIMM50, ASTN2, TCF21, NMD3P1, PAAF1, ADCY2, RNASEH2B, ZC3H11D
